Organism: Homo sapiens
Source: Probes & Drugs

Targets (23):
- DRD1 (dopamine receptor D1): biochemical pActivity 5.0
- SLC6A2 (solute carrier family 6 member 2): biochemical pActivity 4.9
- LMNA (lamin A/C): biochemical pActivity 4.45
- HTR1A (5-hydroxytryptamine receptor 1A): biochemical pActivity 4.91
- TBXA2R (thromboxane A2 receptor): cellular pActivity 4.54
- SLC6A3 (solute carrier family 6 member 3): biochemical pActivity 5.0
- DRD3 (dopamine receptor D3): biochemical pActivity 5.07
- KMT2A (lysine methyltransferase 2A): biochemical pActivity 4.6
- BIRC5 (baculoviral IAP repeat containing 5): cellular pActivity 5.1
- PDE4A (phosphodiesterase 4A): biochemical pActivity 5.62
- OPRM1 (opioid receptor mu 1): biochemical pActivity 5.02
- ADRA2A (adrenoceptor alpha 2A): biochemical pActivity 4.52
- MEN1 (menin 1): biochemical pActivity 4.6
- ADORA1 (adenosine A1 receptor): biochemical pActivity 4.74
- ABCB11 (ATP binding cassette subfamily B member 11): biochemical pActivity 5.2
- PGR (progesterone receptor): biochemical pActivity 5.37
- CALM1 (calmodulin 1): inhibitor; drug target
- TTR (transthyretin): biochemical pActivity 5.87
- GABRA1 (gamma-aminobutyric acid type A receptor subunit alpha1): biochemical pActivity 4.77
- PTGS1 (prostaglandin-endoperoxide synthase 1): biochemical pActivity 4.8
- EYA3 (EYA transcriptional coactivator and phosphatase 3): biochemical pActivity 5.47
- FFP: biochemical pActivity 4.4
- HRH3 (histamine receptor H3): biochemical pActivity 4.55

Compound: BENZIODARONE
